# PRC1 complex

Organism: Drosophila melanogaster
Source: Gene Ontology annotations
Aspect: cellular component
Evidence codes: IBA biological aspect of ancestor; IDA direct assay; IPI physical interaction; NAS non-traceable author statement; TAS traceable author statement

A multiprotein complex that mediates monoubiquitination of lysine residues of histone H2A (lysine-118 in Drosophila or lysine-119 in mammals). The complex is required for stable long-term maintenance of transcriptionally repressed states and is involved in chromatin remodeling.

Genes annotated directly (12):
- corto (corto): part of, IPI with ph-p PMID:12771214; IPI with Scm PMID:12771214
- Kdm2 (Lysine demethylase 2): part of, IPI PMID:18923078
- l(3)73Ah (lethal (3) 73Ah): part of, IBA
- Lint-O (L(3)mbt interactor in ovarian somatic cells): part of, IBA
- Pc (Polycomb): part of, IDA PMID:14630938; IDA PMID:18981224; NAS PMID:28778878; IBA
- ph-d (polyhomeotic distal): part of, IDA PMID:14630938; NAS PMID:28778878; IBA
- ph-p (polyhomeotic proximal): part of, IDA PMID:14630938; IDA PMID:18981224; NAS PMID:28778878; IBA
- Psc (Posterior sex combs): part of, IDA PMID:14630938; IPI PMID:18923078; NAS PMID:28778878; IBA
- Samuel (SAM-motif ubiquitously expressed punctatedly localized protein): part of, IBA
- Sce (Sex combs extra): part of, IDA PMID:11583617; IPI PMID:18923078; IDA PMID:18981224; NAS PMID:28778878
- Su(z)2 (Suppressor of zeste 2): part of, IDA PMID:18981224; NAS PMID:28778878; IBA
- Taf1 (TBP-associated factor 1): part of, TAS PMID:12498690

Identifier: GO:0035102
Synonyms: Polycomb repressive complex 1
Parent terms: is a nuclear ubiquitin ligase complex; is a PcG protein complex
